Organism: Danio rerio
Source: Gene Ontology annotations
Aspect: biological process
Evidence codes: IMP mutant phenotype

Genes annotated directly (3):
- abcb6a (ATP binding cassette subfamily B member 6 (LAN blood group) a): acts upstream of or within, IMP PMID:24498303
- slc30a1a (solute carrier family 30 member 1a): acts upstream of or within, IMP PMID:36063588
- slc30a1b (solute carrier family 30 member 1b): acts upstream of or within, IMP PMID:36063588

GO term: melanocyte proliferation
The multiplication or reproduction of melanocytes, resulting in the expansion of a cell population. A melanocyte is a pigment cell derived from the neural crest. It contains melanin-filled pigment granules, which give a brown to black appearance.
Identifier: GO:0097325
Parent terms: is a epithelial cell proliferation
